Set: female sex differentiation (GO:0046660)
Species: Danio rerio
Database: FishEnrichr library GO Biological Process GeneRIF Predicted zscore
Set type: genes predicted for the term from their co-expression with genes already linked to it

Genes (94):
- abrab (actin binding Rho activating protein b)
- agtpbp1 (ATP/GTP binding carboxypeptidase 1)
- aicda (activation induced cytidine deaminase)
- anos1b (anosmin 1b)
- asic1a (acid sensing ion channel subunit 1a)
- asic4b (acid sensing ion channel subunit family member 4b)
- atp6v0cb (ATPase H+ transporting V0 subunit cb)
- atp6v1b2b (ATPase H+ transporting V1 subunit B2b)
- atp6v1h (ATPase H+ transporting V1 subunit H)
- avpr1ab (arginine vasopressin receptor 1Ab)
- cap2 (cyclase associated actin cytoskeleton regulatory protein 2)
- cds2 (CDP-diacylglycerol synthase (phosphatidate cytidylyltransferase) 2)
- celf2 (cugbp, Elav-like family member 2)
- cers1 (ceramide synthase 1)
- clcn2b (chloride voltage-gated channel 2b)
- clstn1 (calsyntenin 1)
- ctnnb1 (catenin beta 1)
- cyp19a1a (cytochrome P450 family 19 subfamily A member 1a)
- cyp21a2 (cytochrome P450 family 21 subfamily A member 2)
- dhx33 (DEAH-box helicase 33)
- diaph2 (diaphanous related formin 2)
- dlx4b (distal-less homeobox 4b)
- fadd (Fas associated via death domain)
- fat3a (FAT atypical cadherin 3a)
- fgf1a (fibroblast growth factor 1a)
- fgfrl1b (fibroblast growth factor receptor like 1b)
- fosab (Fos proto-oncogene, AP-1 transcription factor subunit b)
- foxo6a (forkhead box O6 a)
- foxo6b (forkhead box O6 b)
- frzb (frizzled related protein)
- gbf1 (golgi brefeldin A resistant guanine nucleotide exchange factor 1)
- gcgrb (glucagon receptor b)
- gfi1ab (growth factor independent 1A transcription repressor b)
- git2a (GIT ArfGAP 2a)
- hipk2 (homeodomain interacting protein kinase 2)
- hsp70.3 (heat shock cognate 70-kd protein, tandem duplicate 3)
- hsp90aa1.2 (heat shock protein 90 alpha family class A member 1, tandem duplicate 2)
- htt (huntingtin)
- ifng1r (interferon gamma related)
- irf6 (interferon regulatory factor 6)
- jam2b (junctional adhesion molecule 2b)
- kidins220b (kinase D interacting substrate 220b)
- kif5aa (kinesin family member 5A, a)
- klf7a (KLF transcription factor 7a)
- lgr4 (leucine rich repeat containing G protein-coupled receptor 4)
- lhx2b (LIM homeobox 2b)
- lhx9 (LIM homeobox 9)
- lmx1bb (LIM homeobox transcription factor 1, beta b)
- lnx1 (ligand of numb-protein X 1)
- LOC100149700
- ly86 (lymphocyte antigen 86)
- mapk8b (mitogen-activated protein kinase 8b)
- msi2b (musashi RNA-binding protein 2b)
- mul2 (mitochondrial E3 ubiquitin protein ligase 2)
- mxtx2 (mix-type homeobox gene 2)
- nav3 (neuron navigator 3)
- ndr2 (nodal-related 2)
- npas4a (neuronal PAS domain protein 4a)
- npas4l (neuronal PAS domain protein 4 like)
- nr5a1a (nuclear receptor subfamily 5, group A, member 1a)
- nrp2b (neuropilin 2b)
- nsfa (N-ethylmaleimide-sensitive factor a)
- nsmfb (NMDA receptor synaptonuclear signaling and neuronal migration factor b)
- ntrk3a (neurotrophic tyrosine kinase, receptor, type 3a)
- olfm1a (olfactomedin 1a)
- olfm1b (olfactomedin 1b)
- pak1 (p21 protein (Cdc42/Rac)-activated kinase 1)
- pitx2 (paired-like homeodomain 2)
- plxna2 (plexin A2)
- pomk (protein O-mannose kinase)
- ppm1e (protein phosphatase, Mg2+/Mn2+ dependent, 1E)
- prdx1 (peroxiredoxin 1)
- pth4 (parathyroid hormone 4)
- rtn4r (reticulon 4 receptor)
- scube1 (signal peptide, CUB domain, EGF-like 1)
- sema6a (sema domain, transmembrane domain (TM), and cytoplasmic domain, (semaphorin) 6A)
- sim1a (SIM bHLH transcription factor 1a)
- sirt1 (sirtuin 1)
- six3a (SIX homeobox 3a)
- slc4a1b (solute carrier family 4 member 1b (Diego blood group))
- slc7a6os (solute carrier family 7 member 6 opposite strand)
- slit2 (slit homolog 2 (Drosophila))
- sox17 (SRY-box transcription factor 17)
- sox6 (SRY-box transcription factor 6)
- spon1b (spondin 1b)
- sppl2b (signal peptide peptidase like 2B)
- sppl3 (signal peptide peptidase 3)
- stmn4 (stathmin-like 4)
- sulf2b (sulfatase 2b)
- tbcd (tubulin folding cofactor D)
- tcf7l2 (transcription factor 7 like 2)
- tgfbi (transforming growth factor, beta-induced)
- tmem41b (transmembrane protein 41B)
- vegfd (vascular endothelial growth factor D)
